Organism: Arabidopsis thaliana
Source: Gene Ontology annotations
Aspect: molecular function
Evidence codes: IBA biological aspect of ancestor; IDA direct assay; IEA electronic annotation

Genes annotated directly (1):
- PLMT: enables, IDA PMID:19366698; IEA; IBA

GO term: phosphatidyl-N-methylethanolamine N-methyltransferase activity
Catalysis of the reaction: S-adenosyl-L-methionine + phosphatidyl-N-methylethanolamine = S-adenosyl-L-homocysteine + phosphatidyl-N-dimethylethanolamine. Also catalyzes the transfer of a further methylgroup, producing phosphatidylcholine.
Identifier: GO:0000773
Synonyms: PLMT
Parent terms: is a N-methyltransferase activity; is a S-adenosylmethionine-dependent methyltransferase activity
